HMDB Metabolites of Enzymes
Organism: Homo sapiens
Source: Harmonizome
Biomolecular interactions between metabolites and proteins, such as processing enzymes, curated from literature

DAO ((7R)-7-(5-Carboxy-5-oxopentanoyl)aminocephalosporinate)
PTGER1 (Carboprost Tromethamine; The tromethamine salt of carboprost. It is used as an abortifacient agent that is effective in both the first and second trimesters of pregnancy. (Chemical Entities of Biological Interest Ontology, CHEBI_3404))
HRH2 (Roxatidine acetate)
ALPL, ALPG, ENPP1 (Amifostine; An organic thiophosphate that is the S-phospho derivative of 2-[(3-aminopropyl)amino]ethanethiol. A prodrug for the free thiol, WR-1065, which is used as a cytoprotectant in cancer chemotherapy and radiotherapy. (Chemical Entities of Biological Interest Ontology, CHEBI_2636))
OAT (L-Canaline)
DBH, GSTO1, GSTO2, PAM (Dehydroascorbic acid; A tetrahydrofuranone that has formula C6H6O6. (Chemical Entities of Biological Interest Ontology, CHEBI_17242))
CRYL1 (3-Dehydro-L-gulonate; The conjugate base of 3-dehydro-L-gulonic acid; major species at pH 7.3. (Chemical Entities of Biological Interest Ontology, CHEBI_57655))
APOH, CRLS1, LCLAT1 (CL(20:4(8Z,11Z,14Z,17Z)/20:4(8Z,11Z,14Z,17Z)/18:2(9Z,12Z)/16:0))
ABCG2, DCK, POLA1, RRM1 (Clofarabine)
ADRA1A, ADRA1B, ADRA1D, CYP3A4 (Alfuzosin; A tetrahydrofuranol that has formula C19H27N5O4. (Chemical Entities of Biological Interest Ontology, CHEBI_51141))
ENPP2 (LysoPE(15:0/0:0))
CYP2C8, RARA, RARB, RARG, RXRB (Tazarotene)
ADORA2B, PDE4A, PDE4B (Enprofylline; Xanthine bearing a propyl substituent at position 3. A bronchodilator, it is used for the symptomatic treatment of asthma and chronic obstructive pulmonary disease, and in the management of cerebrovascular insufficiency, sickle cell disease, and diabetic neuropathy. (Chemical Entities of Biological Interest Ontology, CHEBI_126237))
ALB, CYP2D6, CYP3A4, HRH1, HRH4 (Chlorpheniramine)
OPRK1, OPRM1 (Dezocine)
SPCS1, TMLHE (N6,N6,N6-Trimethyl-L-lysine; An alpha-amino-acid cation that is the N(6)-trimethyl derivative of L-lysine. (Chemical Entities of Biological Interest Ontology, CHEBI_17311))
ABCC8, KCNJ1 (Glycodiazine)
AR (Testosterone Propionate; A steroid ester that has formula C22H32O3. (Chemical Entities of Biological Interest Ontology, CHEBI_9466))
CHRM1, CHRM2, CHRM3, CHRM4, CHRM5, HRH1 (Benzquinamide)
PTGS1, PTGS2, SLC22A6 (Tolmetin)
CDH5, PTGS2, TNFSF11 (Lenalidomide)
SLC15A1, SLC15A2, SLC22A5, SLC22A6 (Ceftazidime; A cephalosporin bearing pyridinium-1-ylmethyl and {[(2Z)-2-(2-amino-1,3-thiazol-4-yl)-2-{[(2-carboxypropan-2-yl)oxy]imino}acetamido groups at positions 3 and 7, respectively, of the cephem skeleton. (Chemical Entities of Biological Interest Ontology, CHEBI_3508))
HSD17B7, NSDHL (5a-Cholesta-8,24-dien-3-one)
ACAA1, ACOX1, ACOX3 (OPC4-CoA; An organic molecule that has formula C35H56N7O18P3S. (Chemical Entities of Biological Interest Ontology, CHEBI_80456))
ADSL, APRT, ATIC (AICAR)
CYP2D6, KCNJ8, PRKAA1, SLC22A1, SLC22A2 (Phenformin)
CYP2A6, CYP2B6, CYP2C8, CYP2C9, CYP2D6 (Sulfaphenazole; A sulfonamide that is sulfanilamide in which the sulfonamide nitrogen is substituted by a 1-phenyl-1H-pyrazol-5-yl group. It is a selective inhibitor of cytochrome P450 (CYP) 2C9 isozyme, and antibacterial agent. (Chemical Entities of Biological Interest Ontology, CHEBI_77780))
ELOVL6, HSD17B12 (3-Oxooctadecanoyl-CoA; A 3-oxo-fatty acyl-CoA that results from the formal condensation of the thiol group of coenzyme A with the carboxy group of 3-oxooctadecanoic acid. (Chemical Entities of Biological Interest Ontology, CHEBI_50571))
SLC15A1, SLC15A2 (Valaciclovir)
CMBL (cis-Acetylacrylate)
